Organism: Homo sapiens
Source: KEA3, HIPPIE library
Content: binding partners from HIPPIE

Interacting proteins (8):
PTEN HSP90AB1 BMP6 CDC37 AMH BMPR1B HSP90AA1 TGFBR1

Kinase: AMHR2 (anti-Mullerian hormone receptor type 2)
